TG(18:3(9Z,12Z,15Z)/20:0/22:5(7Z,10Z,13Z,16Z,19Z))
Homo sapiens, Harmonizome dataset HMDB Metabolites of Enzymes

Link: http://www.hmdb.ca/metabolites/HMDB55180
Set type: metabolite
Association: protein-metabolite associations by manual literature curation
Measurement: association by literature curation

Genes (34):
- LIPG (lipase G, endothelial type)
- P4HB (prolyl 4-hydroxylase subunit beta)
- SLC27A1 (solute carrier family 27 member 1)
- LIPE (lipase E, hormone sensitive type)
- PNPLA4 (patatin like domain 4, phospholipase and triacylglycerol lipase)
- PNLIP (pancreatic lipase)
- CPT2 (carnitine palmitoyltransferase 2)
- MOGAT1 (monoacylglycerol O-acyltransferase 1)
- CPT1A (carnitine palmitoyltransferase 1A)
- LPL (lipoprotein lipase)
- APOA5 (apolipoprotein A5)
- DGAT1 (diacylglycerol O-acyltransferase 1)
- PNLIPRP2 (pancreatic lipase related protein 2 (gene/pseudogene))
- LIPC (lipase C, hepatic type)
- CPT1B (carnitine palmitoyltransferase 1B)
- MOGAT2 (monoacylglycerol O-acyltransferase 2)
- CD36 (CD36 molecule (CD36 blood group))
- APOE (apolipoprotein E)
- DGAT2 (diacylglycerol O-acyltransferase 2)
- PNLIPRP1 (pancreatic lipase related protein 1)
- CEL (carboxyl ester lipase)
- MGLL (monoglyceride lipase)
- APOC3 (apolipoprotein C3)
- LIPA (lipase A, lysosomal acid type)
- PNPLA3 (patatin like domain 3, 1-acylglycerol-3-phosphate O-acyltransferase)
- APOA1 (apolipoprotein A1)
- MTTP (microsomal triglyceride transfer protein)
- MOGAT3 (monoacylglycerol O-acyltransferase 3)
- LIPF (lipase F, gastric type)
- APOA4 (apolipoprotein A4)
- PLB1 (phospholipase B1)
- CES1 (carboxylesterase 1)
- CETP (cholesteryl ester transfer protein)
- APOB (apolipoprotein B)
